Organism: Homo sapiens
Source: miEAA, NPInter mature

microRNAs (100):
- hsa-miR-548t-5p
- hsa-miR-3145-3p
- hsa-miR-195-3p
- hsa-miR-561-3p
- hsa-miR-186-3p
- hsa-miR-3136-5p
- hsa-miR-32-3p
- hsa-miR-155-3p
- hsa-miR-190b-5p
- hsa-miR-374b-3p
- hsa-miR-3163
- hsa-miR-3143
- hsa-miR-93-3p
- hsa-miR-367-3p
- hsa-miR-3144-3p
- hsa-miR-4282
- hsa-miR-25-3p
- hsa-miR-487b-3p
- hsa-miR-298
- hsa-miR-589-3p
- hsa-miR-154-3p
- hsa-miR-765
- hsa-miR-376c-3p
- hsa-miR-135b-5p
- hsa-miR-3180-3p
- hsa-miR-409-3p
- hsa-miR-26a-1-3p
- hsa-miR-548f-3p
- hsa-miR-630
- hsa-miR-556-3p
- hsa-miR-513c-5p
- hsa-miR-625-3p
- hsa-miR-202-3p
- hsa-miR-138-2-3p
- hsa-miR-373-3p
- hsa-miR-198
- hsa-miR-587
- hsa-miR-539-3p
- hsa-miR-1287-5p
- hsa-miR-485-3p
- hsa-miR-548a-3p
- hsa-miR-449c-3p
- hsa-miR-499a-3p
- hsa-miR-4263
- hsa-miR-1321
- hsa-miR-369-3p
- hsa-miR-30e-3p
- hsa-miR-33b-3p
- hsa-miR-548e-3p
- hsa-miR-124-3p
- hsa-miR-20b-3p
- hsa-miR-190a-5p
- hsa-miR-875-3p
- hsa-miR-216a-3p
- hsa-miR-410-3p
- hsa-miR-4278
- hsa-miR-616-3p
- hsa-miR-744-3p
- hsa-miR-1284
- hsa-miR-302c-3p
- hsa-miR-889-3p
- hsa-miR-3065-3p
- hsa-miR-618
- hsa-miR-16-2-3p
- hsa-miR-548c-3p
- hsa-miR-340-3p
- hsa-miR-487a-3p
- hsa-miR-489-3p
- hsa-miR-4307
- hsa-miR-4286
- hsa-miR-363-3p
- hsa-miR-128-3p
- hsa-miR-340-5p
- hsa-miR-569
- hsa-miR-450b-3p
- hsa-miR-92b-3p
- hsa-miR-532-3p
- hsa-miR-125b-2-3p
- hsa-miR-4255
- hsa-miR-92a-1-5p
- hsa-miR-30d-3p
- hsa-miR-4325
- hsa-miR-513b-5p
- hsa-miR-1976
- hsa-miR-514b-3p
- hsa-miR-105-3p
- hsa-miR-145-3p
- hsa-miR-374a-3p
- hsa-miR-656-3p
- hsa-miR-30a-3p
- hsa-miR-4328
- hsa-miR-448
- hsa-miR-2053
- hsa-miR-181d-5p
- hsa-miR-1183
- hsa-miR-1305
- hsa-miR-4302
- hsa-miR-452-3p
- hsa-miR-5195-3p
- hsa-miR-141-3p

microRNA set: FAR1
